# Li-Fraumeni syndrome

Organism: Danio rerio
Source: Alliance of Genome Resources disease annotations
Evidence codes: IEA electronic annotation; TAS traceable author statement

A syndrome characterized by autosomal dominant inheritance of increased risk of developing several types of cancer, including breast cancer, osteosarcomata and soft tissue sarcomata.

Associated genes (1):
- tp53 (tumor protein p53): implicated, TAS (zy7) PMID:20075382 | implicated via orthology, IEA based on TP53 (Hsa)

Further genes annotated to more specific terms (1):
chek2

Identifier: DOID:3012
Synonyms: LFS; Li-Fraumeni familiar cancer susceptibility syndrome; sarcoma, breast, leukaemia and adrenal gland syndrome; sarcoma, breast, leukemia, and adrenal gland (SBLA) syndrome; sarcoma family syndrome of Li and Fraumeni; SBLA syndrome
Parent terms: is a autosomal dominant disease; is a Hereditary Neoplastic Syndromes; is a DNA Repair-Deficiency Disorders
Child terms with annotated genes: Li-Fraumeni syndrome 1 (1); Li-Fraumeni syndrome 2 (1)
